Gene list: plg
Organism: Homo sapiens
Source: Harmonizome dataset GeneRIF Biological Term Annotations
Set type: biological term
Association: gene-biological term associations from literature-supported statements describing functions of genes
Measurement: association by literature curation
plasminogen. The protein encoded by this gene is a secreted blood zymogen that is activated by proteolysis and converted to plasmin and angiostatin. Plasmin dissolves fibrin in blood clots and is an important protease in many other cellular processes while angiostatin inhibits angiogenesis. Defects in this gene are likely a cause of thrombophilia and ligneous conjunctivitis. Two transcript variants encoding different isoforms have been found for this gene.[provided by RefSeq, Dec 2009] (NCBI Entrez Gene Database, 5340)

Genes (19):
AGER, DPP4, ECE1, ECE2, ITGAM, ITGB2, LPA, LRP1, MMEL1, MMP3, MMP9, NR1H2, NR1H3, PLAT, PLAU, PLG, SIGLEC14, SLC9A3, TTR
